GO term: positive regulation of vascular associated smooth muscle cell migration
Species: Gallus gallus
Database: Gene Ontology annotations
Description: Any process that activates or increases the frequency, rate or extent of vascular associated smooth muscle cell migration.
Identifier: GO:1904754
Synonyms: positive regulation of vascular smooth muscle cell migration; up regulation of vascular associated smooth muscle cell migration; up regulation of vascular smooth muscle cell migration; up-regulation of vascular associated smooth muscle cell migration; up-regulation of vascular smooth muscle cell migration; upregulation of vascular associated smooth muscle cell migration
Parent terms: is a positive regulation of smooth muscle cell migration; is a regulation of vascular associated smooth muscle cell migration
Regulates: positively regulates vascular associated smooth muscle cell migration
Aspect: biological process
Evidence codes: IEA electronic annotation

Genes annotated directly: involved in, IEA (6):
ADAMTS1, DOCK4, DOCK5, DOCK7, IGFBP5, NR4A3
